Organism: Homo sapiens
Source: singleCellBase
Tissue: Skin

Markers, PMID 32826893 (1):
- CSF1R (colony stimulating factor 1 receptor)

Cell type: Microglia cells, Skin
Papers: A single-cell atlas of the Human substantia nigra reveals cell-specific pathways associated with neurological disorders
